Organism: Xenopus tropicalis
Source: Gene Ontology annotations
Aspect: biological process
Evidence codes: IBA biological aspect of ancestor

Genes annotated directly: involved in, IBA (8):
cdkn2c, plk5, psme2, psme1, psme3, cdkn1a, cdkn2b, LOC100488442

Further genes annotated to more specific terms (15):
ccne1 rb1 mtbp wac plk3 rbl1 rbl2 ccnd1 myo16 cdk2ap2 ripply2 kank2 fbxo31 ccne2 ccndx

GO term: regulation of G1/S transition of mitotic cell cycle
Any signaling pathway that modulates the activity of a cell cycle cyclin-dependent protein kinase to modulate the switch from G1 phase to S phase of the mitotic cell cycle.
Identifier: GO:2000045
Parent terms: is a regulation of mitotic cell cycle phase transition; is a regulation of cell cycle G1/S phase transition
Regulates: regulates G1/S transition of mitotic cell cycle
Child terms with annotated genes: positive regulation of G1/S transition of mitotic cell cycle (6); negative regulation of G1/S transition of mitotic cell cycle (9)
